plasma kallikrein-kinin cascade
Homo sapiens, Harmonizome dataset GO Biological Process Annotations 2025

A series of reactions that takes place outside the cell occurring in response to tissue damage and initiated within blood plasma by the action of activated Factor XII (Hageman Factor) on prekallikrein to convert it to plasma kallikrein, and the subsequent reaction of plasma kallikrein with high molecular weight kininogen. The ultimate product of the plasma kallikrein-kinin cascade is bradykinin, an agent known to induce smooth muscle contraction, vasoconstriction, and increased vascular permeability. (Gene Ontology, GO_0002353)

Link: http://amigo.geneontology.org/amigo/term/GO:0002353
Set type: biological process
Association: gene-biological process associations from curated gene annotations
Measurement: association by literature curation

Genes (2):
- F12 (coagulation factor XII)
- KLKB1 (kallikrein B1)
